Set: GOMF_MONOCARBOXYLIC_ACID_TRANSMEMBRANE_TRANSPORTER_ACTIVITY
Species: Homo sapiens
Database: MSigDB 2026.2.Hs, GO molecular function
Description: monocarboxylic acid transmembrane transporter activity
Exact source: GO:0008028

Members (49):
- ABCD1 (ATP binding cassette subfamily D member 1)
- ABCD2 (ATP binding cassette subfamily D member 2)
- ABCD3 (ATP binding cassette subfamily D member 3)
- ABCD4 (ATP binding cassette subfamily D member 4)
- ABCG2 (ATP binding cassette subfamily G member 2 (JR blood group))
- CD36 (CD36 molecule (CD36 blood group))
- FABP1 (fatty acid binding protein 1)
- FABP2 (fatty acid binding protein 2)
- FABP3 (fatty acid binding protein 3)
- FABP4 (fatty acid binding protein 4)
- FABP5 (fatty acid binding protein 5)
- MFSD2A (MFSD2 lysolipid transporter A, lysophospholipid)
- MPC1 (mitochondrial pyruvate carrier 1)
- MPC1L (mitochondrial pyruvate carrier 1 like)
- MPC2 (mitochondrial pyruvate carrier 2)
- SLC16A1 (solute carrier family 16 member 1)
- SLC16A11 (solute carrier family 16 member 11)
- SLC16A12 (solute carrier family 16 member 12)
- SLC16A13 (solute carrier family 16 member 13)
- SLC16A14 (solute carrier family 16 member 14)
- SLC16A2 (solute carrier family 16 member 2)
- SLC16A3 (solute carrier family 16 member 3)
- SLC16A4 (solute carrier family 16 member 4)
- SLC16A5 (solute carrier family 16 member 5)
- SLC16A6 (solute carrier family 16 member 6)
- SLC16A7 (solute carrier family 16 member 7)
- SLC16A8 (solute carrier family 16 member 8)
- SLC16A9 (solute carrier family 16 member 9)
- SLC17A5 (solute carrier family 17 member 5)
- SLC22A13 (solute carrier family 22 member 13)
- SLC22A9 (solute carrier family 22 member 9)
- SLC25A35 (solute carrier family 25 member 35)
- SLC26A6 (solute carrier family 26 member 6)
- SLC27A1 (solute carrier family 27 member 1)
- SLC27A2 (solute carrier family 27 member 2)
- SLC27A4 (solute carrier family 27 member 4)
- SLC27A5 (solute carrier family 27 member 5)
- SLC27A6 (solute carrier family 27 member 6)
- SLC2A1 (solute carrier family 2 member 1)
- SLC43A3 (solute carrier family 43 member 3)
- SLC5A12 (solute carrier family 5 member 12)
- SLC5A6 (solute carrier family 5 member 6)
- SLC5A8 (solute carrier family 5 member 8)
- SLC6A11 (solute carrier family 6 member 11)
- SLC6A12 (solute carrier family 6 member 12)
- SLC6A13 (solute carrier family 6 member 13)
- SLC6A8 (solute carrier family 6 member 8)
- TSPO2 (translocator protein 2)
- UCP2 (uncoupling protein 2)
